Organism: Homo sapiens
Source: miEAA, NPInter precursor

microRNAs (3):
- hsa-mir-6838
- hsa-mir-107
- hsa-mir-421

microRNA set: LBR
